TERF2 (Homo sapiens): relations recorded in curated interaction databases

TERF2 interacts with AASS (BioGRID) [PMID 20811636]; ABCD1 (BioGRID) [PMID 20811636]; ACD (IntAct/DIP/BioGRID/HPRD) [PMID 15231715, 15383534, 16880378]; ACLY (BioGRID) [PMID 20811636]; ACTN1 (BioGRID) [PMID 20811636]; ADISSP (BioGRID) [PMID 20811636]; AFAP1L2 (IntAct/BioGRID) [PMID 21044950]; AKTIP (BioGRID) [PMID 26110528]; ANXA5 (IntAct/BioGRID) [PMID 21044950]; AP2A2 (BioGRID) [PMID 20811636]; APEX1 (IntAct/BioGRID) [PMID 21044950]; ARHGAP20 (BioGRID) [PMID 20811636]; ARL4C (IntAct/BioGRID) [PMID 28514442, 33961781]; ARL4D (IntAct/BioGRID) [PMID 28514442, 33961781]; ARMC6 (BioGRID) [PMID 20811636]; ASS1 (IntAct/BioGRID) [PMID 21044950]; ATG5 (IntAct) [PMID 20562859]; ATM (IntAct/DIP/BioGRID) [PMID 15314656]; ATN1 (BioGRID) [PMID 20811636]; ATP2B1 (BioGRID) [PMID 20811636]; ATP2B3 (BioGRID) [PMID 20811636]; ATXN1 (IntAct) [PMID 32814053]; ATXN3 (IntAct) [PMID 32814053]; BAG3 (BioGRID) [PMID 20811636]; BAIAP2L1 (BioGRID) [PMID 20811636].
TERF2 interacts with BANP (IntAct/BioGRID) [PMID 21044950]; BARD1 (BioGRID) [PMID 28030839]; BCKDK (BioGRID) [PMID 20811636]; BLM (BIND/IntAct/BioGRID/HPRD) [PMID 12181313, 15229185, 19329795]; BMI1 (BioGRID) [PMID 24457600]; BMP2K (BioGRID) [PMID 20811636]; BMPR1A (BioGRID) [PMID 27684187]; BRCA1 (IntAct/BioGRID) [PMID 19797051, 25184681, 29656893, 34112789]; BRD2 (BioGRID) [PMID 20811636]; BRD3 (BioGRID) [PMID 30554943]; BRD7 (BioGRID) [PMID 30940648]; CALD1 (BioGRID) [PMID 20811636]; CARM1 (BioGRID) [PMID 20811636]; CAVIN1 (IntAct/BioGRID) [PMID 28514442, 33961781]; CCDC106 (IntAct/BioGRID) [PMID 26186194, 28514442, 33961781]; CCDC137 (IntAct/BioGRID) [PMID 21044950]; CCNT1 (BioGRID) [PMID 20811636]; CCNT2 (BioGRID) [PMID 20811636]; CDC37 (BioGRID) [PMID 20811636]; CDK13 (BioGRID) [PMID 20811636]; CDK9 (BioGRID) [PMID 20811636]; CENPF (BioGRID) [PMID 20811636]; CHAMP1 (BioGRID) [PMID 26344197]; CHD7 (BioGRID) [PMID 20811636]; CHD8 (BioGRID) [PMID 20811636].
TERF2 interacts with CLASRP (BioGRID) [PMID 20811636]; CLK3 (BioGRID) [PMID 20811636]; CLPB (BioGRID) [PMID 20811636]; CPSF6 (BioGRID) [PMID 35271311]; CSNK2A2 (BioGRID) [PMID 20811636]; CSNK2B (BioGRID) [PMID 20811636]; CTBP1 (IntAct/BioGRID) [PMID 21044950]; CYFIP1 (BioGRID) [PMID 20811636]; CYLC2 (BioGRID) [PMID 20811636]; DARS2 (BioGRID) [PMID 20811636]; DCLRE1B (IntAct/DIP/BioGRID) [PMID 16606622, 16730175, 16730176, 19411856, 20479256, 21217703 and 3 more]; DCTN1 (IntAct) [PMID 32814053]; DDB1 (BioGRID) [PMID 20811636]; DDRGK1 (BioGRID) [PMID 32807901]; DDX21 (IntAct/BioGRID) [PMID 21044950]; DDX24 (IntAct/BioGRID) [PMID 21044950]; DDX39A (IntAct/BioGRID) [PMID 21044950, 26186194, 28514442]; DDX3X (BioGRID) [PMID 20811636]; DHX33 (BioGRID) [PMID 20811636]; DHX37 (BioGRID) [PMID 20811636]; DHX40 (BioGRID) [PMID 20811636]; DKC1 (BioGRID) [PMID 20811636]; DMD (BioGRID) [PMID 20811636]; DNAJA2 (BioGRID) [PMID 20811636]; DNAJB11 (BioGRID) [PMID 20811636].
TERF2 interacts with DST (BioGRID) [PMID 20811636]; DUSP11 (BioGRID) [PMID 20811636]; EDC3 (BioGRID) [PMID 20811636]; EEFSEC (BioGRID) [PMID 20811636]; ELAVL1 (BioGRID) [PMID 19322201]; ELAVL4 (IntAct) [PMID 32814053]; EP300 (BioGRID) [PMID 23307557]; ERCC1 (HPRD) [PMID 19596236]; ERCC4 (HPRD) [PMID 19596236]; ERH (BioGRID) [PMID 20811636]; ESR1 (IntAct/BioGRID) [PMID 31527615]; ESR2 (BioGRID) [PMID 29509190]; EZH2 (BioGRID) [PMID 27634302]; FBL (IntAct/BioGRID) [PMID 26186194, 28514442, 33961781]; FBXO21 (BioGRID) [PMID 20811636]; FEN1 (IntAct) [PMID 21044950]; FGFRL1 (IntAct/BioGRID) [PMID 28514442]; FOXJ3 (BioGRID) [PMID 20811636]; FXR2 (BioGRID) [PMID 20811636]; G3BP2 (BioGRID) [PMID 20811636]; GANAB (BioGRID) [PMID 20811636]; GNMT (IntAct/BioGRID) [PMID 21044950]; GPATCH8 (BioGRID) [PMID 20811636]; GTF2A1 (BioGRID) [PMID 20811636]; GTF2A2 (BioGRID) [PMID 20811636].
TERF2 interacts with H2AC20 (BioGRID) [PMID 27228173]; H2AC4 (BioGRID) [PMID 27248496]; H2AC8 (BioGRID) [PMID 27248496]; H2AX (IntAct/BioGRID) [PMID 21044950, 21824286, 22157895]; H2BC10 (IntAct/BioGRID) [PMID 25281560, 34079125]; H2BC21 (BioGRID) [PMID 35271311]; H2BC3 (BioGRID) [PMID 27248496]; H2BC4 (IntAct/BioGRID) [PMID 25281560, 34079125]; H2BC6 (IntAct/BioGRID) [PMID 25281560, 34079125]; H2BC7 (IntAct/BioGRID) [PMID 25281560, 34079125]; H2BC8 (IntAct/BioGRID) [PMID 25281560, 34079125]; H2BC9 (IntAct/BioGRID) [PMID 30021884]; H4C1 (BioGRID) [PMID 30804502]; H4C11 (BioGRID) [PMID 30804502]; H4C12 (BioGRID) [PMID 30804502]; H4C13 (BioGRID) [PMID 30804502]; H4C14 (BioGRID) [PMID 30804502]; H4C15 (BioGRID) [PMID 30804502]; H4C16 (BioGRID) [PMID 30804502]; H4C2 (BioGRID) [PMID 30804502]; H4C3 (BioGRID) [PMID 30804502]; H4C4 (BioGRID) [PMID 30804502]; H4C5 (BioGRID) [PMID 30804502]; H4C6 (BioGRID) [PMID 30804502]; H4C8 (BioGRID) [PMID 30804502].
TERF2 interacts with H4C9 (BioGRID) [PMID 30804502]; HDGFL2 (IntAct/BioGRID) [PMID 21044950]; HEXA (IntAct/BioGRID) [PMID 28514442, 33961781]; HEXIM1 (IntAct/BioGRID) [PMID 21044950]; HEXIM2 (IntAct/BioGRID) [PMID 21044950]; HMGA1 (BioGRID) [PMID 22939629]; HMGB1 (IntAct/BioGRID) [PMID 21044950]; HMGN1 (IntAct/BioGRID) [PMID 21044950]; HMGN2 (IntAct/BioGRID) [PMID 21044950]; HMGN3 (IntAct/BioGRID) [PMID 21044950]; HMGN4 (IntAct/BioGRID) [PMID 21044950]; HNRNPH1 (BioGRID) [PMID 26760575]; HSD17B7P2 (BioGRID) [PMID 33961781]; HSP90AA1 (BioGRID) [PMID 19329795]; HSP90AB2P (BioGRID) [PMID 20811636]; HSP90B1 (BioGRID) [PMID 20811636]; HSPA4 (BioGRID) [PMID 20811636]; HSPA4L (BioGRID) [PMID 20811636]; HSPH1 (BioGRID) [PMID 20811636]; HTT (IntAct) [PMID 32814053]; IDH3A (BioGRID) [PMID 20811636]; IRS4 (BioGRID) [PMID 20811636]; IVD (BioGRID) [PMID 20811636]; JUN (IntAct) [PMID 25609649]; KCTD15 (BioGRID) [PMID 20811636].
TERF2 interacts with KCTD17 (BioGRID) [PMID 33961781]; KIF13B (BioGRID) [PMID 20811636]; KPNA2 (BioGRID) [PMID 20811636]; KPNB1 (BioGRID) [PMID 20811636]; LANCL2 (IntAct/BioGRID) [PMID 21044950]; LARP7 (BioGRID) [PMID 20811636]; LBR (BioGRID) [PMID 35271311]; LLGL1 (BioGRID) [PMID 20811636]; LPP (BioGRID) [PMID 20634563]; LYAR (IntAct/BioGRID) [PMID 21044950]; MACF1 (BioGRID) [PMID 20811636]; MACROD2 (BioGRID) [PMID 20811636]; MAGOHB (IntAct/BioGRID) [PMID 21044950]; MARF1 (BioGRID) [PMID 20811636]; MARK3 (BioGRID) [PMID 20811636]; MCCC2 (BioGRID) [PMID 20811636]; MCM3AP (BioGRID) [PMID 20811636]; MCM7 (BioGRID) [PMID 20811636]; MCPH1 (IntAct/DIP) [PMID 19287395]; MDC1 (IntAct/BioGRID) [PMID 29656893]; MECP2 (BioGRID) [PMID 20811636]; MKI67 (IntAct/BioGRID) [PMID 26949251]; MRE11 (IntAct/DIP/BioGRID/HPRD) [PMID 10888888, 18212065, 19287395, 22939629, 28216226]; MTREX (BioGRID) [PMID 20811636]; MUS81 (BioGRID) [PMID 19363487].
TERF2 interacts with MYH10 (BioGRID) [PMID 20811636]; MYH9 (BioGRID) [PMID 20811636]; MYO10 (BioGRID) [PMID 20811636]; MYOM2 (BioGRID) [PMID 20811636]; NAIF1 (IntAct/BioGRID) [PMID 21044950]; NASP (IntAct/BioGRID) [PMID 21044950]; NBN (IntAct/DIP/BioGRID/HPRD) [PMID 10888888, 19287395, 22939629, 28216226]; NCL (IntAct/BioGRID) [PMID 21044950]; NEXMIF (BioGRID) [PMID 20811636]; NFRKB (BioGRID) [PMID 20811636]; NLRP7 (BioGRID) [PMID 33838681]; NME4 (BioGRID) [PMID 20811636]; NSMCE2 (BioGRID) [PMID 17589526]; NT5DC2 (BioGRID) [PMID 20811636]; NUMA1 (IntAct/BioGRID) [PMID 21044950]; NUMB (IntAct/BioGRID) [PMID 25814554]; NUP43 (BioGRID) [PMID 37689310]; NXNL1 (IntAct/BioGRID) [PMID 21044950]; OCM2 (IntAct/BioGRID) [PMID 21044950]; ORC1 (IntAct/BioGRID) [PMID 16799465, 18761675, 31160578]; ORC2 (IntAct/BioGRID) [PMID 16799465, 18761675]; ORC3 (BioGRID) [PMID 18761675]; ORC6 (BioGRID) [PMID 18761675]; OSBPL11 (BioGRID) [PMID 20811636]; OSBPL9 (BioGRID) [PMID 20811636].
TERF2 interacts with PABPC4 (BioGRID) [PMID 20811636]; PAXBP1 (BioGRID) [PMID 20811636]; PCBP1 (BioGRID) [PMID 20811636]; PCGF1 (BioGRID) [PMID 33961781]; PCM1 (BioGRID) [PMID 35271311]; PCMT1 (BioGRID) [PMID 20811636]; PFKL (BioGRID) [PMID 20811636]; PIAS1 (IntAct/BioGRID) [PMID 26450775]; PIK3R3 (IntAct/BioGRID) [PMID 25814554]; PITRM1 (BioGRID) [PMID 20811636]; PLAT (BioGRID) [PMID 20811636]; PLEKHA4 (BioGRID) [PMID 31091453]; PLOD1 (BioGRID) [PMID 20811636]; PLOD2 (BioGRID) [PMID 20811636]; PML (IntAct/BioGRID) [PMID 17589526, 18418389]; POLD1 (BioGRID) [PMID 20811636]; POLDIP3 (BioGRID) [PMID 20811636]; POT1 (IntAct/DIP/BioGRID/HPRD) [PMID 15383534, 16880378, 19287395, 19651898, 20811636, 26496610 and 3 more]; POTEE (BioGRID) [PMID 33961781]; PPM1G (IntAct/BioGRID) [PMID 21044950]; PPP1CA (IntAct/BioGRID) [PMID 27880917]; PPP1R10 (IntAct/DIP/BioGRID) [PMID 19287395, 28216226]; PRDX3 (BioGRID) [PMID 20811636]; PRDX4 (BioGRID) [PMID 20811636]; PRKN (IntAct) [PMID 32814053].
TERF2 interacts with PRMT1 (BioGRID) [PMID 19596784]; PRMT5 (BioGRID) [PMID 20811636]; PRNP (BioGRID) [PMID 36543142]; PRPF40A (IntAct/BioGRID) [PMID 26186194, 28514442, 33961781]; PRPS1L1 (BioGRID) [PMID 20811636]; PTBP3 (IntAct) [PMID 22575643]; PTGES3 (BioGRID) [PMID 33961781]; PTMA (IntAct/BioGRID) [PMID 21044950]; PTS (BioGRID) [PMID 33961781]; PYCR2 (BioGRID) [PMID 20811636]; RAD50 (IntAct/DIP/BioGRID/HPRD) [PMID 10888888, 15100233, 18212065, 19287395, 22939629]; RALGAPA1 (BioGRID) [PMID 20811636]; RASGEF1C (BioGRID) [PMID 20811636]; RAVER1 (BioGRID) [PMID 20811636]; RBM15B (BioGRID) [PMID 20811636]; RBM33 (BioGRID) [PMID 20811636]; REPIN1 (BioGRID) [PMID 20811636]; REST (BioGRID) [PMID 18818083]; RET (BioGRID) [PMID 35271311]; REV3L (BioGRID) [PMID 20811636]; RING1 (BioGRID) [PMID 20811636]; RNF113A (IntAct/BioGRID) [PMID 21044950]; RNF4 (BioGRID) [PMID 26450775]; RNF40 (BioGRID) [PMID 20811636]; RPA1 (BioGRID) [PMID 24332808].
TERF2 interacts with RPA2 (BioGRID) [PMID 24332808]; RPA3 (BioGRID) [PMID 24332808]; RPL13 (IntAct/BioGRID) [PMID 21044950]; RPL35A (BioGRID) [PMID 33961781]; RPRD1B (IntAct/BioGRID) [PMID 21044950]; RPS6 (BioGRID) [PMID 20811636]; RPS8 (BioGRID) [PMID 20811636]; RSBN1L (BioGRID) [PMID 20811636]; RTL6 (BioGRID) [PMID 20811636]; RYR2 (BioGRID) [PMID 20811636]; S100A7 (BioGRID) [PMID 20811636]; S100A8 (BioGRID) [PMID 20811636]; S100B (BioGRID) [PMID 33961781]; SAP30BP (BioGRID) [PMID 20811636]; SDF2L1 (BioGRID) [PMID 20811636]; SEC16A (BioGRID) [PMID 20811636]; SEC24B (BioGRID) [PMID 20811636]; SET (IntAct/BioGRID) [PMID 21044950]; SF3B2 (BioGRID) [PMID 19329795]; SF3B4 (BioGRID) [PMID 20811636]; SIAH1 (BioGRID) [PMID 21057505, 35261172]; SLTM (BioGRID) [PMID 20811636]; SLX4 (IntAct/BioGRID/HPRD) [PMID 19596235, 19596236, 23994477, 24012755, 25533185, 31495888 and 2 more]; SLX4IP (BioGRID) [PMID 34187905]; SMC3 (BioGRID) [PMID 20811636].
TERF2 interacts with SMC5 (BioGRID) [PMID 17589526]; SMC6 (BioGRID) [PMID 17589526]; SNCA (IntAct) [PMID 32814053]; SNRNP70 (BioGRID) [PMID 20811636]; SNRPA (BioGRID) [PMID 35271311]; SNRPF (BioGRID) [PMID 35271311]; SNX22 (BioGRID) [PMID 20811636]; SOCS7 (BioGRID) [PMID 33961781]; SOD1 (IntAct) [PMID 32814053]; SP100 (IntAct/BioGRID) [PMID 21044950]; SPANXN4 (BioGRID) [PMID 33961781]; SRP14 (BioGRID) [PMID 33961781]; SRRM2 (BioGRID) [PMID 20811636]; SRSF11 (BioGRID) [PMID 20811636]; SRSF6 (IntAct/BioGRID) [PMID 21044950]; SSRP1 (BioGRID) [PMID 35271311]; STN1 (IntAct) [PMID 19648609]; STUB1 (BioGRID) [PMID 20811636]; SUPT5H (BioGRID) [PMID 35271311]; SYNE1 (BioGRID) [PMID 20811636]; SYNE2 (BioGRID) [PMID 20811636]; TADA2B (IntAct/BioGRID) [PMID 26186194, 28514442, 33961781]; TAF2 (BioGRID) [PMID 20811636]; TALDO1 (IntAct/BioGRID) [PMID 21044950]; TARDBP (IntAct) [PMID 32814053].
TERF2 interacts with TBC1D15 (BioGRID) [PMID 20811636]; TBPL1 (BioGRID) [PMID 20811636]; TBX1 (BioGRID) [PMID 20811636]; TCOF1 (BioGRID) [PMID 20811636]; TDP1 (IntAct) [PMID 32814053]; TDRD6 (BioGRID) [PMID 20811636]; TDRKH (BioGRID) [PMID 33961781]; TEP1 (BioGRID) [PMID 19329795]; TERF1 (IntAct/DIP/BioGRID/HPRD) [PMID 15316005, 15383534, 16880378, 20811636]; TERF2IP (BIND/IntAct/DIP/BioGRID/HPRD) [PMID 10850490, 10888888, 15100233, 15316005, 15383534, 16880378 and 19 more]; TERT (IntAct) [PMID 24550003]; TEX264 (IntAct/BioGRID) [PMID 26186194, 28514442, 33961781]; TFAP4 (BioGRID) [PMID 19505873]; TFIP11 (BioGRID) [PMID 20811636]; THRAP3 (BioGRID) [PMID 20811636]; TINF2 (BIND/IntAct/DIP/BioGRID/HPRD) [PMID 15181449, 15231715, 15292264, 15316005, 15383534, 16880378 and 9 more]; TLN1 (BioGRID) [PMID 20811636]; TMSB10 (IntAct/BioGRID) [PMID 21044950]; TNKS (BioGRID) [PMID 20811636]; TOP1 (BioGRID) [PMID 35271311]; TOP2A (BioGRID) [PMID 19329795]; TOP3A (IntAct/BioGRID) [PMID 18418389]; TOR1AIP1 (IntAct/BioGRID) [PMID 21044950]; TOX4 (BioGRID) [PMID 20811636]; TP53BP1 (IntAct/BioGRID) [PMID 21824286, 29656893].
TERF2 interacts with TPP2 (BioGRID) [PMID 35271311]; TRIM47 (BioGRID) [PMID 20811636]; TRIM67 (BioGRID) [PMID 36215168]; TRIP6 (BioGRID) [PMID 20634563]; TRPC5 (BioGRID) [PMID 20811636]; U2AF2 (BioGRID) [PMID 20811636]; UBE2I (BioGRID) [PMID 26450775]; UCHL1 (IntAct/BioGRID) [PMID 29126443, 32814053]; UGDH (BioGRID) [PMID 20811636]; USP15 (BioGRID) [PMID 20811636]; USP9X (BioGRID) [PMID 20811636]; UTRN (BioGRID) [PMID 20811636]; VCP (BioGRID) [PMID 23383273]; VIRMA (BioGRID) [PMID 20811636]; WDR4 (IntAct/BioGRID) [PMID 21044950]; WDR5 (BioGRID) [PMID 20811636]; WIF1 (BioGRID) [PMID 33961781]; WRN (BIND/IntAct/BioGRID/HPRD) [PMID 12181313, 18212065]; XAGE1A (IntAct/BioGRID) [PMID 28514442]; XAGE1B (IntAct/BioGRID) [PMID 28514442]; XRCC5 (BioGRID) [PMID 15100233, 20811636]; XRCC6 (IntAct/BioGRID/HPRD) [PMID 10984620, 11112778, 21044950, 26496610]; XRN2 (BioGRID) [PMID 34112789]; YY1 (BioGRID) [PMID 20811636]; ZBTB10 (BioGRID) [PMID 30629181].
TERF2 interacts with ZC3H10 (BioGRID) [PMID 33961781]; ZC3H13 (BioGRID) [PMID 20811636]; ZC3H18 (IntAct/BioGRID) [PMID 21044950]; ZC3HAV1L (BioGRID) [PMID 20811636]; ZGPAT (BioGRID) [PMID 20811636, 24981860]; ZKSCAN4 (BioGRID) [PMID 20811636]; ZNF281 (BioGRID) [PMID 20811636]; ZNF703 (BioGRID) [PMID 20811636].
TERF2 is in a complex with ACD (IntAct/CORUM) [PMID 14681455, 15181449, 15316005, 15383534, 20125188, 21346783 and 3 more]; BLM (CORUM) [PMID 12768206]; GTF2A1 (CORUM) [PMID 10570139]; GTF2A2 (CORUM) [PMID 10570139]; MRE11 (CORUM) [PMID 10888888, 15100233, 15383534]; NBN (CORUM) [PMID 10888888]; PARP1 (CORUM) [PMID 15100233]; POT1 (IntAct/CORUM) [PMID 14681455, 15181449, 15316005, 15383534, 20125188, 21346783 and 3 more]; RAD50 (CORUM) [PMID 10888888, 15100233, 15316005, 15383534]; SLX4 (IntAct) [PMID 14681455, 24012755, 26774283]; TERF1 (IntAct/CORUM) [PMID 14681455, 15181449, 15316005, 15383534, 20125188, 21346783 and 3 more]; TERF2IP (IntAct/CORUM) [PMID 14681455, 15100233, 15181449, 15316005, 15383534, 20125188 and 4 more]; TINF2 (IntAct/CORUM) [PMID 14681455, 15181449, 15316005, 15383534, 20125188, 21346783 and 3 more]; TNKS (CORUM) [PMID 15316005]; WRN (CORUM) [PMID 12181313]; XRCC5 (CORUM) [PMID 10984620, 15100233, 15383534]; XRCC6 (CORUM) [PMID 10984620, 15100233, 15383534].